Organism: Drosophila melanogaster
Source: Alliance of Genome Resources curated wild-type expression

Genes expressed here (3):
- esg (escargot): (embryonic stage 17, immunohistochemistry) PMID:15893978; (embryonic stage 16, immunohistochemistry) PMID:15893978; 6 more
- NetB (Netrin-B): (embryonic stage 14, immunohistochemistry) PMID:8780646
- salm (spalt major): (embryonic stage 17, RNA in situ) PMID:16453821; (embryonic stage 16, RNA in situ) PMID:16453821

Further genes annotated to more specific terms (1):
- Wnt2 (Wnt oncogene analog 2)

Structure: genital disc primordium
Primordium from which the genital disc develops.
Identifier: FBbt:00001661
Parent terms: is a imaginal disc primordium; part of late extended germ band embryo
Child terms with annotated genes: male genital disc primordium (1)
